Relations of Homo sapiens BAZ2B in curated interaction databases, through Pathway Commons

BAZ2B interacts with APIP (IntAct/BioGRID) [PMID 32296183]; BCAP31 (IntAct/BioGRID) [PMID 30021884]; BIVM (IntAct/BioGRID) [PMID 32296183]; CCT7 (IntAct/BioGRID) [PMID 30021884]; CEP70 (IntAct/BioGRID) [PMID 32296183]; CHMP4C (BioGRID) [PMID 31586073]; COIL (BioGRID) [PMID 34079125]; CSNK2B (BioGRID) [PMID 35271311]; CTBP2 (IntAct/BioGRID/HPRD) [PMID 16189514, 25416956, 32296183]; DCAF12 (BioGRID) [PMID 37689310]; DCAF4 (BioGRID) [PMID 37689310]; DCPS (BioGRID) [PMID 29478914]; ECHS1 (BioGRID) [PMID 28878358]; EED (BioGRID) [PMID 37689310]; ELAVL1 (BioGRID) [PMID 19322201]; FXR2 (IntAct/BioGRID) [PMID 25416956, 32296183]; GOLGA2 (IntAct/BioGRID) [PMID 32296183, 34079125]; H2BC9 (IntAct/BioGRID) [PMID 30021884]; H3C1 (BioGRID) [PMID 36089195]; H3C10 (BioGRID) [PMID 36089195]; H3C11 (BioGRID) [PMID 36089195]; H3C12 (BioGRID) [PMID 36089195]; H3C2 (BioGRID) [PMID 36089195]; H3C3 (BioGRID) [PMID 36089195]; H3C4 (BioGRID) [PMID 36089195].
BAZ2B interacts with H3C6 (BioGRID) [PMID 36089195]; H3C7 (BioGRID) [PMID 36089195]; H3C8 (BioGRID) [PMID 36089195]; H4C1 (BioGRID) [PMID 30804502]; H4C11 (BioGRID) [PMID 30804502]; H4C12 (BioGRID) [PMID 30804502]; H4C13 (BioGRID) [PMID 30804502]; H4C14 (BioGRID) [PMID 30804502]; H4C15 (BioGRID) [PMID 30804502]; H4C16 (BioGRID) [PMID 30804502]; H4C2 (BioGRID) [PMID 30804502]; H4C3 (BioGRID) [PMID 30804502]; H4C4 (BioGRID) [PMID 30804502]; H4C5 (BioGRID) [PMID 30804502]; H4C6 (BioGRID) [PMID 30804502]; H4C8 (BioGRID) [PMID 30804502]; H4C9 (BioGRID) [PMID 30804502]; HDGFL3 (IntAct/BioGRID) [PMID 28514442, 33961781]; HMBOX1 (IntAct/BioGRID) [PMID 32296183]; HMGN2 (IntAct) [PMID 30021884]; HSF2BP (IntAct/BioGRID) [PMID 32296183]; INA (IntAct/BioGRID) [PMID 28514442]; NLE1 (BioGRID) [PMID 37689310]; NR2F6 (IntAct) [PMID 20195357]; NUP43 (BioGRID) [PMID 37689310].
BAZ2B interacts with PICALM (IntAct) [PMID 31413325]; POLR1E (BioGRID) [PMID 34079125]; POLR1G (BioGRID) [PMID 34079125]; PRC1 (BioGRID) [PMID 31586073]; PRNP (IntAct/BioGRID) [PMID 18482256]; RASGEF1B (IntAct/BioGRID) [PMID 32296183]; RBBP5 (BioGRID) [PMID 37689310]; RBBP7 (BioGRID) [PMID 37689310]; RNF123 (BioGRID) [PMID 29676528]; SEPTIN2 (IntAct/BioGRID) [PMID 32296183]; SLX4 (BioGRID) [PMID 37071664]; SMARCA1 (IntAct) [PMID 31964889]; SMARCA5 (IntAct) [PMID 31964889]; SNRNP40 (BioGRID) [PMID 37689310]; SOX2 (IntAct/BioGRID) [PMID 23667531]; SPDL1 (BioGRID) [PMID 30258100]; STAC3 (IntAct/BioGRID) [PMID 25416956]; TBX5 (BioGRID) [PMID 35182466]; TFIP11 (IntAct/BioGRID) [PMID 32296183]; TLE3 (BioGRID) [PMID 37689310]; TRAF2 (IntAct/BioGRID) [PMID 32296183]; TRIM23 (IntAct/BioGRID) [PMID 21516116]; ZBTB14 (IntAct/BioGRID) [PMID 25416956]; ZBTB8A (IntAct/BioGRID) [PMID 25416956].